# DiGeorge syndrome

Organism: Homo sapiens
Source: Rat Genome Database disease ontology annotations
Evidence codes: EXP inferred from experiment; IAGP association of genotype and phenotype; ISO sequence orthology; ISS sequence or structural similarity

A syndrome that has material basis in a large deletion of the chromosome 22q11.2 region which includes the DGS gene needed for development of the thymus and related glands with subsequent lack of T-cell production.

Genes annotated directly (15):
- ALDH1A2 (aldehyde dehydrogenase 1 family member A2): ISO PMID:12563036; ISS from MouseDO
- ARVCF (ARVCF delta catenin family member): IAGP PMID:9126485
- COMT (catechol-O-methyltransferase): EXP from CTD PMID:8886163; IAGP from ClinVar PMID:25741868
- CRKL (CRK like proto-oncogene, adaptor protein): EXP from CTD PMID:16399080; ISS from MouseDO
- DVL1 (dishevelled segment polarity protein 1): IAGP PMID:8644734
- DVL1P1 (dishevelled segment polarity protein 1 pseudogene 1): IAGP PMID:8644734
- FGF8 (fibroblast growth factor 8): EXP from CTD PMID:16399080; ISS from MouseDO
- HNF1A (HNF1 homeobox A): IAGP from ClinVar PMID:10333057
- KAT6A (lysine acetyltransferase 6A): ISO PMID:22921202; ISS from MouseDO
- LOC130066983: IAGP from ClinVar
- LOC130066992: IAGP from ClinVar
- TBX1 (T-box transcription factor 1): EXP from CTD PMID:15190012; IAGP from ClinVar; IAGP from OMIM; 23 more
- TERT (telomerase reverse transcriptase): IAGP from ClinVar PMID:15814878
- TP53 (tumor protein p53): ISO PMID:25197075
- UFD1 (ubiquitin recognition factor in ER associated degradation 1): IAGP PMID:10024240

Genes annotated directly: EXP from CTD (5):
DGCR, DGCR2, DGCR6, DGCR8, ESS2

Genes annotated directly: ISS from MouseDO (10):
- ZNF366 (zinc finger protein 366)
- HOXA3 (homeobox A3)
- CHRD (chordin)
- DOCK1 (dedicator of cytokinesis 1)
- TGFBR2 (transforming growth factor beta receptor 2)
- DICER1 (dicer 1, ribonuclease III)
- VEGFA (vascular endothelial growth factor A)
- FOXN1 (forkhead box N1)
- PLXND1 (plexin D1)
- NDST1 (N-deacetylase and N-sulfotransferase 1)

Identifier: DOID:11198
Synonyms: 22q11.2 deletion syndrome; 22q11.2DS; autosomal dominant Opitz G Bbb syndrome; chromosome 22q11.2 deletion syndrome; DGS; DiGeorge's syndrome
Parent terms: is a autosomal dominant disease; is a 22q11 Deletion Syndrome
